iModulon: 15 iModulon
Species: Methylotuvimicrobium buryatense 5GB1
Database: iModulonDB, dataset modulome
Category: Uncharacterized
Method: independent component analysis of an RNA expression compendium
Expression variance explained: 0.54%

Member genes:
- EQU24_RS00180: ISAzo13 family transposase [Replication, recombination and repair]
- EQU24_RS00185: hypothetical protein [Replication, recombination and repair]
- EQU24_RS00200: hypothetical protein
- EQU24_RS00295: hypothetical protein
- EQU24_RS01135: hypothetical protein
- umuD (EQU24_RS01175): translesion error-prone DNA polymerase V autoproteolytic subunit [Transcription]
- lexA (EQU24_RS01385): transcriptional repressor LexA [Transcription]
- EQU24_RS01390: hypothetical protein
- EQU24_RS01495: hypothetical protein
- EQU24_RS02055: TonB-dependent receptor [Inorganic ion transport and metabolism]
- EQU24_RS02110
- yacG (EQU24_RS03370): DNA gyrase inhibitor YacG [Function unknown]
- EQU24_RS03595: glycosyltransferase family 4 protein [Cell wall/membrane/envelope biogenesis]
- EQU24_RS03770
- EQU24_RS04160
- EQU24_RS04225: hypothetical protein
- EQU24_RS04315: DNA-binding protein [Function unknown]
- EQU24_RS05350: DUF29 domain-containing protein [Signal transduction mechanisms]
- EQU24_RS05390: hypothetical protein
- EQU24_RS05635
- EQU24_RS06200: transposase [Replication, recombination and repair]
- EQU24_RS06320
- EQU24_RS06380: hypothetical protein
- EQU24_RS07375
- EQU24_RS07635: aminotransferase class V-fold PLP-dependent enzyme [Amino acid transport and metabolism]
- EQU24_RS07955
- EQU24_RS07960
- EQU24_RS07965
- EQU24_RS07995: IS3 family transposase [Replication, recombination and repair]
- EQU24_RS08100: helix-turn-helix domain-containing protein
- EQU24_RS08320: 2OG-Fe(II) oxygenase [Post-translational modification, protein turnover, and chaperones]
- EQU24_RS08980: hypothetical protein
- EQU24_RS09235
- EQU24_RS09685
- EQU24_RS10060: GNAT family N-acetyltransferase [Lipid transport and metabolism]
- EQU24_RS10330: methyltransferase domain-containing protein [Secondary metabolites biosynthesis, transport, and catabolism]
- pabC (EQU24_RS10360): aminodeoxychorismate lyase [Amino acid transport and metabolism]
- EQU24_RS10680: IS4 family transposase [Replication, recombination and repair]
- EQU24_RS10775: tyrosine-type recombinase/integrase [Replication, recombination and repair]
- EQU24_RS10780
- EQU24_RS11585: hypothetical protein
- EQU24_RS11895: RNA polymerase sigma factor [Transcription]
- EQU24_RS11915: IS66 family transposase [Replication, recombination and repair]
- EQU24_RS12090: hypothetical protein
- EQU24_RS12805: IS4 family transposase [Replication, recombination and repair]
- EQU24_RS13045: ISNCY family transposase [Replication, recombination and repair]
- EQU24_RS13335: hypothetical protein
- EQU24_RS13510: plasmid stabilization protein [Function unknown]
- EQU24_RS13705: hypothetical protein
- coxB (EQU24_RS14130): cytochrome c oxidase subunit II [Energy production and conversion]
- EQU24_RS14365: (d)CMP kinase [Nucleotide transport and metabolism]
- EQU24_RS14655: hypothetical protein
- EQU24_RS14850: NUDIX hydrolase [Nucleotide transport and metabolism]
- EQU24_RS14930: hypothetical protein
- EQU24_RS14960: transposase [Replication, recombination and repair]
- EQU24_RS15125
- EQU24_RS15150: hypothetical protein
- EQU24_RS15155: DHA2 family efflux MFS transporter permease subunit [Inorganic ion transport and metabolism]
- EQU24_RS15160: efflux transporter outer membrane subunit [Cell wall/membrane/envelope biogenesis]
- EQU24_RS15165: HlyD family efflux transporter periplasmic adaptor subunit [Defense mechanisms]
- EQU24_RS16040: ISNCY family transposase [Replication, recombination and repair]
- EQU24_RS16055: cold-shock protein [Transcription]
- EQU24_RS16245: hypothetical protein
- EQU24_RS16305
- EQU24_RS16505: hypothetical protein
- EQU24_RS16575
- hisI (EQU24_RS16930): phosphoribosyl-AMP cyclohydrolase [Amino acid transport and metabolism]
- EQU24_RS17020: DUF3530 family protein [Secondary metabolites biosynthesis, transport, and catabolism]
- nifT (EQU24_RS17080): putative nitrogen fixation protein NifT [Secondary metabolites biosynthesis, transport, and catabolism]
- EQU24_RS17085: 4Fe-4S dicluster domain-containing protein [Energy production and conversion]
- nifL (EQU24_RS17270): nitrogen fixation negative regulator NifL [Transcription]
- EQU24_RS17280: NAD(+)--dinitrogen-reductase ADP-D-ribosyltransferase [Coenzyme transport and metabolism]
- EQU24_RS17305: 4Fe-4S dicluster domain-containing protein [Energy production and conversion]
- EQU24_RS17310: hypothetical protein
- EQU24_RS17315: hypothetical protein [Function unknown]
- EQU24_RS17385: hypothetical protein
- EQU24_RS17420: hypothetical protein [Function unknown]
- EQU24_RS17490: transposase
- EQU24_RS17505: hypothetical protein
- EQU24_RS17510
- EQU24_RS17700: IS66 family transposase [Replication, recombination and repair]
- EQU24_RS17995: hypothetical protein [Function unknown]
- EQU24_RS18390: transposase [Replication, recombination and repair]
- EQU24_RS18480: IS66 family transposase [Replication, recombination and repair]
- EQU24_RS18545
- EQU24_RS18550
- EQU24_RS18555
- EQU24_RS19980: hypothetical protein
- EQU24_RS20230: ISAzo13 family transposase [Replication, recombination and repair]
- EQU24_RS20360: hypothetical protein [Function unknown]
- EQU24_RS20675: hypothetical protein
- EQU24_RS20685: AAA family ATPase [Replication, recombination and repair]
- EQU24_RS20820: hypothetical protein
- EQU24_RS20910: hypothetical protein [Function unknown]
- EQU24_RS20980: ISAs1 family transposase [Replication, recombination and repair]
- EQU24_RS21615: hypothetical protein
- EQU24_RS21680: hypothetical protein
- EQU24_RS21805: hypothetical protein
- EQU24_RS22045: cyclic nucleotide-binding domain-containing protein [Transcription]
